# RNA polymerase I preinitiation complex assembly (GO:0001188)

Organism: Mus musculus
Source: miEAA, GO Annotations indirect mature

microRNAs (6):
- mmu-miR-452-3p
- mmu-miR-1896
- mmu-miR-3085-3p
- mmu-miR-3064-5p
- mmu-miR-350-3p
- mmu-miR-24-3p
